Transcription factor: ZNF609 (zinc finger protein 609)
Species: Homo sapiens
Database: ChEA3 tissue library, hematopoietic
Content: genes co-expressed with the factor in samples of this tissue

Co-expressed genes (300):
AC019178.2, TUBB4BP4, SCGB1D1, RP5-908D6.1, RP3-510O8.3, DNAH1, SNX25, AC026369.1, OR2A4, RP11-20I6.1, RP1-186E20.1, RP13-492C18.1, MZF1, IGSF23, AL133247.3, SLC2A10, CAV3, RP11-445P17.6, JMJD8, FAM53A, RP11-230C9.1, GS1-124K5.12, RP11-468N14.09, HCFC1, ZNF317P1,
RPS2P39, BTN2A1, GSTK1, SYNGAP1, RPL18P11, RBCK1, OBSL1, NAT14, RP3-477M7.5, DAGLB, PRKX, SAPCD1, RUNX1, CERK, RP11-14K2.1, CDK15, THAP12P8, TNRC18, SH3TC1, RP11-168J18.6, RP11-216N21.1, ESYT2, NSMCE3, EIF2B4, RP11-293D9.2,
AC018892.9, BAHCC1, MYO18A, HMGB1P3, RP11-1100L3.4, INPP5D, MED13P1, PLEKHF2, SPN, HNRNPUL2-BSCL2, PIEZO1, SYNRG, NCOR2, CTB-31N19.2, KDM5C, SPATA1, ATXN2L, UQCRB, KMT2D, DAZAP1, GLYAT, SYNE3, CREBBP, MPRIP, DDX17,
SRRM2, ARL4AP2, CCNI, RP11-1046B16.1, GRIK5, RP11-350D17.3, MTA1, PRRC2A, GTF2I, ZMIZ1, ABCC1, MSI2, HNRNPUL1, MLLT6, CD27, IP6K2, HESX1, CCDC171, MBOAT7, RP11-752G15.4, LTK, CLIP2, TP53BP2, SRCAP, TTC7A,
CNOT3, CBFA2T3, FAM78A, TAF15, RP11-478C6.4, GAPDHP32, PACS1, MADD, RNF220, ACACA, RBM10, CEP44, RP11-262D11.2, CCKBR, CHST11, RAI1, BCRP4, ZMYND10, XYLT1, ZNF768, GLYCTK, FNBP1, NDRG2, ARHGEF6, MTCO1P2,
PBX2, BLTP2, ERLIN1, GXYLT1P3, PDE1B, BDH2, MT-ND4L, PLAGL1, STAT5B, CPSF1, ZBED3, ARHGAP35, RNF11, SMARCD1, RP11-325E14.2, RPS3P6, GANAB, MTA2, PPP6R2, RP11-385M4.3, NUMA1, HNRNPUL2, TRAV28, CABIN1, ZNF479,
ATN1, PBXIP1, PLXND1, LDB1, GSE1, PRR12, TMEM164, TBC1D9B, ANP32A, DIDO1, CHD3, INTS15, RP11-533F5.2, NOTCH1, MGRN1, TPT1, CICP14, PTBP1, TEKT3, SLC25A29, MACF1, FLT3, AC018512.1, SLC5A6, MAGED1,
BIRC8, ZMYM3, DND1, ILF3, POLR2A, MYO15B, ARHGEF2, P2RY4, DLG4, RP11-797H7.1, CLSTN1, TMEM87B, RP11-159H10.1, CPXM1, ACIN1, P2RY8, SRSF9, ZBTB12, PPP1R26, DSG4, HNRNPAB, BCR, RHPN1, SEPTIN6, WDTC1,
POM121, RUSF1, SF1, RPL22, POM121C, GRIFIN, RP11-488L18.4, NCLN, ZNF219, XXBAC-BPG111L9.8, ARMC5, ATF6B, MTRNR2L8, RP11-96C23.11, EEF2, FBXL19, ACTN4, ZDHHC8, CDK8, CAPNS1, NOP53, APBB1IP, RARB, ATP2A2, VIM,
SMIM17, NCKAP1L, HUWE1, TNPO2, ALKBH1, NRROS, MTRES1, MAVS, RAB7A, HACD3, SMARCC1, KCNAB2, VPS13C, PI4KA, RPS24, RP11-1212A22.1, UNC13D, PRAM1, GNB1, AHNAK, ATP1A1, BCL3, PAK2, IGKV1-22, SPNS2,
ST8SIA5, PTGR3, INPPL1, MYB, ARRB1, ATP8B4, ZC3H7B, DOCK2, ZFP36L2, RBM33, DUSP4, RCAN3, RPL6, PTP4A1, RP11-1378G18.1, MEX3B, RPS27P22, SRSF5, AKT1, TRBV12-1, CPSF7, DHX38, RNF44, RP11-172F4.2, ZFAND3,
DICER1, DDX3X, SACK1F, LARP1, IRF2BP2, SLC17A9, NSD1, RPS4X, PPP6R1, ATG16L2, ARHGEF18, CCDC188, LINC00265-2P, SF3A1, RP11-356C4.6, RPL23AP42, ZNF316, LENG8, PFKP, TPT1P1, TRBV6-7, GATA2, RPS8, PACSIN2, RP4-816N1.8
